GO term: methylglutaconyl-CoA hydratase activity
Species: Xenopus laevis
Database: Gene Ontology annotations
Description: Catalysis of the reaction: (S)-3-hydroxy-3-methylglutaryl-CoA = trans-3-methylglutaconyl-CoA + H2O.
Identifier: GO:0004490
Parent terms: is a hydro-lyase activity
Aspect: molecular function
Evidence codes: IEA electronic annotation

Genes annotated directly (1):
- auh.S (AU RNA binding protein/enoyl-CoA hydratase S homeolog): enables, IEA
